Transcription factor: ZNF385A (zinc finger protein 385A)
Species: Homo sapiens
Database: ChEA3 tissue library, skin
Content: genes co-expressed with the factor in samples of this tissue

Co-expressed genes (300):
PPP1R13L LAD1 JUP SFN PKP3 CCDC120 EPS8L2 MINK1 NHSL3 CNKSR1 SACK1H LYPD3 GJB3 ESRP2 PLEKHN1 IRX4 EFNA3 HSPB1 TRIM29 PTK6 ELMO3 CBLC PKP1 PAK6 SEMA3F
TMEM79 CDC42BPG DUOXA1 KLC3 FOXN1 ADAM15 MAPK13 GNA15 SH3GLB2 ARHGEF4 C6orf132 SYNGR2 TUBA4A SYTL1 REEP4 PRKD2 LLGL2 SOX15 PLCH2 S100A14 STXBP2 TOLLIP CLTB BAIAP2 CD164L2
ANO9 PLD2 SSH3 CRYBG2 PRRG2 KRT14 RAPGEFL1 S100A16 SH3BP1 SACK1G MARK2 TMEM184A INAVA ST14 DUSP7 CEP170B PPDPF RHOV NECTIN1 B4GALNT3 MROH6 SPINT1 STARD10 LIMK2 KLK11
CAPN1 HR ARHGAP27 DUOX1 MICALL1 KIFC2 STAP2 RAB25 NIPAL4 CAMSAP3 USH1G KRT5 DOCK6 GRHL3 ZBTB7B HES2 FGF11 SULT2B1 PLEKHG5 TNK2 ALS2CL MST1R EFNB1 ENTPD2 AP1G2
EVPL GRB7 TGM1 RAB40C VIPR1 PRSS8 EPHB3 MBD6 ESPN ITPKC DDR1 EPN3 CES2 ALOXE3 PLA2G4B THEM5 MAPRE3 DTX2 SEMA4A JAG2 PPFIA3 PER1 TMEM63B SERINC2 ABLIM2
CITED4 PDLIM1 ZNF598 DNAJB2 SLC27A4 RHOD LYNX1 ARRDC1 PITPNM3 PIM1 NAPRT RNF126 ZNF467 SDC1 RP11-2C24.9 ZNF750 NHERF1 WNT7B SLC6A9 TACSTD2 TNS4 RBBP8NL NR1D1 KRT78 LY6D
EPS8L1 EFNA1 BICDL2 RASSF7 MNMIP1 IL22RA1 GRK2 TMEM40 PGLYRP3 ARHGEF5 PRKCZ RHBDF2 HOXC13 CYB5R1 IMPA2 MFSD2A KDF1 KRT80 KCTD11 LSR RARG COL17A1 ULK3 IGSF9 RXRA
SBSN TRIM7 SLC22A23 MKNK2 SLC44A2 ATG9B TENT5B CSTB HS3ST6 PPL CYSRT1 TINCR AMN SP6 ZNF185 TMBIM1 DEF6 SACK1C SLC38A5 ANXA8L1 KRT17 SPINT2 RNF167 CPTP DMKN
TICAM1 YBX3 PRICKLE3 PITPNA MAP3K6 C1orf116 MDFI GIPC1 CARD10 TMEM102 ADGRG1 ADIPOR1 FBRS RPS6KB2 TOM1L2 BCAM ALDH4A1 CC2D1A KRT6A MAP2K7 PHLDB3 PLEKHH3 COXFA4L2 SPSB3 NOTCH1
SCRIB SEMA4B LMTK3 IL17RE FBXO2 IFFO2 HIP1R EVPLL ACAP3 GJB5 MBD1 CNOT12 PLP2 MAPKAPK3 LMNTD2 ALDH3B2 SCNN1B BTG2 MAP7D1 ATF6B BICDL1 NGEF FURIN ARHGEF16 LTBP4
ANO8 OTOP2 WNT3A BNIPL PWWP2B PERM1 TBC1D2 MARK4 LTB4R SOX7 RTKN FXYD3 CYP4F22 ULK1 CLUH NOD2 PPP2R2C ATG4D KCTD1 AC007325.2 IL18 OTOP3 UBAP1 ARF5 EPHB6
GUK1 LGALS7 MIB2 TMEM259 NOXA1 ITGB4 DMTN CKMT1A ETS2 RP11-81M19.3 R3HDM4 S1PR5 ERF RALGDS SPRR1B MVK YPEL3 WNT4 NBEAL2 GNB2 CDSN CARMIL3 EPHX3 CRB3 RPS6KA1
